# Mitochondrial fission and fusion

Organism: Homo sapiens
Source: Harmonizome dataset WikiPathways Pathways 2024
Set type: pathway
Association: protein-pathway associations from curated pathways
Measurement: association by literature curation

Genes (13):
MTFP1, BAX, PLD1, BNIP3, MIB1, BCL2L1, FIS1, MFN2, OPA1, SH3GL2, DNM1L, PHB1, MFN1

Link: https://www.wikipathways.org/pathways/WP4318.html
